# autosomal dominant nonsyndromic deafness 78

Organism: Xenopus laevis
Source: Alliance of Genome Resources disease annotations
Evidence codes: IEA electronic annotation

An autosomal dominant nonsyndromic deafness characterized by congenital onset of profound bilateral sensorineural hearing loss affecting all frequencies that has material basis in heterozygous mutation in the carboxy-terminal domain of the SLC12A2 gene on chromosome 5q23.3.

Associated genes (2):
- slc12a2.L (solute carrier family 12 member 2 L homeolog): implicated via orthology, IEA based on SLC12A2 (Hsa)
- slc12a2.S (solute carrier family 12 member 2 S homeolog): implicated via orthology, IEA based on SLC12A2 (Hsa)

Identifier: DOID:0112159
Synonyms: autosomal dominant deafness 78; DFNA78; HEARING LOSS, AUTOSOMAL DOMINANT 78
Parent terms: is a autosomal dominant nonsyndromic deafness
